# MP_ABNORMAL_DUCTUS_VENOSUS_MORPHOLOGY

Organism: Mus musculus
Source: MSigDB 2026.2.Mm, Mammalian Phenotype Ontology

any structural anomaly of the embryonic connection between the portal vein and inferior vena cava formed by the left umbilical vein that allows oxygenated blood to bypass the developing liver during the time when this connection is normally open; this normally closes during develpment to adulthood

Members (58):
Gas2l2, Crim1, Atp11a, Adamts3, Col4a2, Nsun2, Ehbp1l1, Traf6, Celf4, Anks6, Mybphl, Npat, Dmxl2, Ssr2, Camsap3, Tent5c, Prmt7, Psph, Flvcr2, Hmgxb3, Prkab1, Fut8, Setd5, Rala, Brd2,
Coro1c, Slc25a20, Exoc3l2, Actn4, 1700067K01Rik, Auts2, Atg16l1, 4933434E20Rik, Syt1, Trappc9, Arnt, Zmynd11, Trp53bp2, Ahr, Pth1r, Trim45, Smg9, Aip, Kifbp, Tulp4, Cog6, Tcf7l2, Chst11, Adcy9, B9d2,
H13, Rpgrip1l, Pthlh, Chtop, Sh3pxd2a, Cfap53, Morc2a, Capza2

Exact source: MP:0013873
